Organism: Homo sapiens
Source: ChEA3 tissue library, breast
Content: genes co-expressed with the factor in samples of this tissue

Co-expressed genes (300):
GMFB, FGF23, PCDH9, KCNJ2, NCALD, ZNF121, RPS6KA6, PRRG3, NEUROD2, RPSAP48, ZPR1, LRRC69, NABP1, PSG2, ATAD3C, KCNJ3, HEPACAM, RP11-38O23.4, DPPA4, SINHCAFP3, CNNM2, GDPGP1, PLEKHA3, LCMT2, TNFSF13B,
RP11-484L7.1, CADM1, LENG9, BTBD9, BTN3A2, PHACTR1, TRIM13, DNMT3A, SLITRK4, NEUROD1, SLITRK5, RP11-631M6.2, STAG2, RP11-354K4.1, AC133965.1, MAFF, KCNJ15, CCDC34, RP11-290O12.1, CTC-554D6.1, NDUFV3, RAD54L2, KCNK6, ZNG1C, KCNJ6,
RTF1, NEDD4L, RAB12, POLR3GL, MC5R, SREK1IP1, HMGB1P21, SSTR2, CLDN22, VDAC1P8, AC013439.4, FAM133DP, DALRD3, RPL37A, NBPF9, SP100, RP4-814D15.2, EFNA5, GOLGA6L10, C3orf62, CIRSR, SOX11, RHOQP1, HMGB1P3, RPS15AP10,
LYAR, KLK3, KRTAP4-16, RP11-324H7.1, NUCLEOLINP1, PIN4, SLC4A1, RPS26, CACNA1D, RIPOR2, ING2, RP11-560B16.5, LDHC, CWC15, KRT26, PSMG4, TAOK3, ANKRD20A4P, BCORP1, EIF5B, EME1, PPIAL4G, ZNF502, CATSPERH, RP11-673C5.1,
TM4SF20, RP11-454F8.2, AC006509.7, CCDC180, HLA-V, CHRNE, HMGN1P24, BORCS8, UPF3A, MARVELD2, OR7E13P, IL1RAPL1, DCAF8L2, METAP2, RP11-8L18.2, TTL, TBC1D3I, PTGDR2, UQCC5, PDK1, GAD2, RP11-134F2.8, RP9P, RP11-569A2.2, HMGN1P34,
WBP4, AC005752.10, DYNC2I1, UPF2, GPM6A, XAGE1B, POU2F2, PGM2L1, RP11-353N4.5, RPLP0P2, RP11-345K20.2, RGS16, PALS2, TTF1, IRF2BPL, RPL34, USP17L12, SCYL3, PAQR7, FRG1, CTC-563A5.4, ZSWIM7, ANKRD20A1, RP11-451G4.2, PCBD2,
OR6T1, DNASE1, AC074141.3, IL19, SHOX, CWF19L2, RP11-462B18.1, TVP23A, MRPS31, AP4M1, RP11-179A10.2, HLA-DQA1, SEPTIN7P2, KNOP1P1, CDK2AP2P1, MROH7, WNT2B, SLITRK2, SNX21, S1PR2, AGBL3, AC098614.2, U47924.6, GTF2IRD1P1, RP1-272E8.1,
ACOT13, HMGN1P8, LARP1BP1, HSP90AB6P, PPIG, CFAP107, DUXA, BLACE, NRDE2, AC073065.3, ATP6V1E2, NPM1P40, SNRNP27, PLD4, LDHAL6FP, SMIM10L1, CTC-559E9.13, TIMM8B, DOCK7, USP8, AC007677.2, MESD, RPSAP52, SNRNP35, MYO10,
TOMM7, MIA2, NFATC2IP, ZNF585B, CEP41, OXA1L, URAHP, NUDCD2, CCNQP3, OR2C1, PARP11, AC093166.3, PRELID2, CNOT6L, RPS7P6, AC008264.4, UQCR11, CENPS, LST1, AC009413.2, NPIPP1, UPF3B, NBPF20, PAQR8, RP11-216N14.7,
BRD9, TARM1, SDCCAG8, DND1, RP11-29O13.1, DNASE1L3, ZC3H8, RP11-361M4.1, ZFP82, PPP1R12A, RBM25, SLC35G5, RP11-1060J15.5, YAF2, BBIP1, HMGN1P3, BX072566.1, FAM161B, PIAS2, BEX5, AC007040.11, RP11-358L22.2, COX20, UPF3AP2, AP000568.2,
HABP4, NKX3-1, GLTP, PPT2-EGFL8, SLC5A12, TAS2R4, LSAMP, RPL31P11, AC027612.6, CTC-479C5.12, CARD8, MCMDC2, ZCCHC17, GTF2F2, GRK4, SRSF6, TMEM78, EFCAB10, KLK4, ZNF397, UBXN11, TTC1, RNFT2, GPANK1, CD47,
Z97634.3, DPP6, MT-ATP6, BRD7, RP11-58A11.2, SNRPD1, PCDHGA10, NOL7, GPATCH1, ADGRF2P, LGSN, YWHAQP9, RP3-511B24.5, PHKG1, CCDC66, BTBD7P1, LARP1B, RP11-235G24.2, DLEC1, AKAP8, NDUFAF2, SLU7, NACA4P, TAF10, MEA1

Transcription factor: ZNF302 (zinc finger protein 302)
